GO term: ribosomal large subunit assembly
Species: Xenopus tropicalis
Database: Gene Ontology annotations
Description: The aggregation, arrangement and bonding together of constituent RNAs and proteins to form the large ribosomal subunit.
Identifier: GO:0000027
Parent terms: is a protein-RNA complex assembly; part of ribosome assembly; part of ribosomal large subunit biogenesis
Child terms with annotated genes: assembly of large subunit precursor of preribosome (1); mitochondrial large ribosomal subunit assembly (4)
Aspect: biological process
Evidence codes: IBA biological aspect of ancestor; IEA electronic annotation

Genes annotated directly (6):
- brix1 (BRX1, biogenesis of ribosomes): involved in, IBA
- mdn1 (midasin AAA ATPase 1): acts upstream of or within, IEA | involved in, IBA
- mrm2 (mitochondrial rRNA methyltransferase 2): involved in, IBA
- mrto4 (MRT4 homolog, ribosome maturation factor): acts upstream of or within, IEA
- nop53 (NOP53 ribosome biogenesis factor): acts upstream of or within, IEA | involved in, IBA
- rpf2 (ribosome production factor 2 homolog): acts upstream of or within, IEA

Further genes annotated to more specific terms (4):
eif6, mtg1, gtpbp10, ddx28
